# corneal dystrophy

Organism: Danio rerio
Source: Alliance of Genome Resources disease annotations
Evidence codes: IEA electronic annotation

Bilateral hereditary disorders of the cornea, usually autosomal dominant, which may be present at birth but more frequently develop during adolescence and progress slowly throughout life. Central macular dystrophy is transmitted as an autosomal recessive defect.

Associated genes (8):
- elovl4a (ELOVL fatty acid elongase 4a): implicated via orthology, IEA based on ELOVL4 (Hsa)
- elovl4b (ELOVL fatty acid elongase 4b): implicated via orthology, IEA based on ELOVL4 (Hsa)
- epcam (epithelial cell adhesion molecule): implicated via orthology, IEA based on TACSTD2 (Hsa)
- kera (keratocan): implicated via orthology, IEA based on KERA (Hsa)
- krt96 (keratin 96): implicated via orthology, IEA based on KRT12 (Hsa)
- krt97 (keratin 97): implicated via orthology, IEA based on KRT12 (Hsa)
- tgfbi (transforming growth factor, beta-induced): implicated via orthology, IEA based on TGFBI (Hsa), Tgfbi (Mmu)
- vsx1 (visual system homeobox 1 homolog, chx10-like): implicated via orthology, IEA based on VSX1 (Hsa)

Further genes annotated to more specific terms (39):
c3a.1, c3a.2, c3a.3, c3a.4, c3a.6, c3b.1, c3b.2, cdkn1a, chst6, clu, col17a1a, col17a1b, col8a2, cyp4v2a, cyp4v2b, dcn, grhl2a, grhl2b, gsna, gsnb, krt5, krt8, loxhd1a, loxhd1b, mcoln1a,
mcoln1b, pax6a, pax6b, pikfyve, plcb3, prdx3, slc4a11, tcf4, tead1a, tead1b, ubiad1, zeb1a, zeb1b, zgc:158846

Identifier: DOID:2566
Synonyms: CORNEAL DYSTROPHY, DOMINANT/RECESSIVE; Corneal Stromal Dystrophy; Groenouw's Dystrophies; Groenouw Dystrophies; hereditary corneal dystrophies; hereditary corneal dystrophy
Parent terms: is a corneal disease; is a Hereditary Eye Diseases
Child terms with annotated genes: Bietti crystalline corneoretinal dystrophy (2); epithelial and subepithelial dystrophy (12); epithelial-stromal TGFBI dystrophy (5); stromal dystrophy (4); corneal endothelial dystrophy (17); posterior polymorphous corneal dystrophy (6); foveal hypoplasia 1 (2); aniridia 1 (2); Sveinsson chorioretinal atrophy (2); corneal dystrophy-perceptive deafness syndrome (1); spondylometaphyseal dysplasia with corneal dystrophy (1)
